Organism: Homo sapiens
Source: Enrichr library Rummagene signatures
Set type: gene sets mined from supplementary tables of open-access papers
Resource: https://rummagene.com/

Labelled up (17):
- ZP1 (zona pellucida glycoprotein 1)
- NKD1 (NKD inhibitor of Wnt signaling pathway 1)
- RAB11FIP4 (RAB11 family interacting protein 4)
- GCNT2 (glucosaminyl (N-acetyl) transferase 2 (I blood group))
- ALKAL2 (ALK and LTK ligand 2)
- BATF3 (basic leucine zipper ATF-like transcription factor 3)
- ART5 (ADP-ribosyltransferase 5)
- ADAP1 (ArfGAP with dual PH domains 1)
- CNKSR1 (connector enhancer of kinase suppressor of Ras 1)
- NOL4 (nucleolar protein 4)
- ICAM2 (intercellular adhesion molecule 2)
- BEGAIN (brain enriched guanylate kinase associated)
- TRAIP (TRAF interacting protein)
- KCNMB2 (potassium calcium-activated channel subfamily M regulatory beta subunit 2)
- SKIDA1 (SKI/DACH domain containing 1)
- ANKRD65 (ankyrin repeat domain 65)
- POPDC3 (popeye domain cAMP effector 3)

Gene set: PMC7534337-TEMI A 1821581 SM9118.docx-2-UP-regulated DEGs
Study: PMC7534337
